Organism: Mus musculus
Source: miEAA, miRPathDB GO Biological process mature

microRNAs (6):
mmu-miR-125b-2-3p, mmu-miR-148a-3p, mmu-miR-148b-3p, mmu-miR-152-3p, mmu-miR-1960, mmu-miR-201-5p

microRNA set: regulation of bone mineralization
